# sterol transport

Organism: Candida albicans SC5314
Source: Gene Ontology annotations
Aspect: biological process
Evidence codes: IBA biological aspect of ancestor

The directed movement of sterols into, out of or within a cell, or between cells, by means of some agent such as a transporter or pore. Sterols are steroids with one or more hydroxyl groups and a hydrocarbon side-chain in the molecule.

Genes annotated directly (2):
- NCR1 (sphingolipid transporter): involved in, IBA
- CAALFM_CR01280CA (sterol transporter): involved in, IBA

Further genes annotated to more specific terms (3):
CAALFM_C107440WA, CAALFM_C307430WA, CAALFM_C600890WA

Identifier: GO:0015918
Parent terms: is a lipid transport; is a organic hydroxy compound transport
Child terms with annotated genes: intracellular sterol transport (3)
